microRNA set: regulation of protein targeting to mitochondrion (GO:1903214)
Species: Homo sapiens
Database: miEAA, GO Annotations indirect mature

microRNAs (99):
- hsa-let-7c-5p
- hsa-let-7e-5p
- hsa-miR-10a-5p
- hsa-miR-10b-5p
- hsa-miR-125a-5p
- hsa-miR-1276
- hsa-miR-128-3p
- hsa-miR-1301-3p
- hsa-miR-1303
- hsa-miR-149-3p
- hsa-miR-155-5p
- hsa-miR-181a-5p
- hsa-miR-185-5p
- hsa-miR-193b-5p
- hsa-miR-19a-3p
- hsa-miR-19b-3p
- hsa-miR-223-3p
- hsa-miR-25-3p
- hsa-miR-26b-5p
- hsa-miR-27a-3p
- hsa-miR-27b-3p
- hsa-miR-299-5p
- hsa-miR-3152-5p
- hsa-miR-3156-3p
- hsa-miR-3177-3p
- hsa-miR-3187-3p
- hsa-miR-324-3p
- hsa-miR-331-3p
- hsa-miR-335-5p
- hsa-miR-33a-5p
- hsa-miR-342-3p
- hsa-miR-342-5p
- hsa-miR-378a-3p
- hsa-miR-3912-3p
- hsa-miR-3925-5p
- hsa-miR-3978
- hsa-miR-4271
- hsa-miR-4286
- hsa-miR-4290
- hsa-miR-4301
- hsa-miR-4435
- hsa-miR-4474-3p
- hsa-miR-4493
- hsa-miR-452-3p
- hsa-miR-4524a-3p
- hsa-miR-4524b-3p
- hsa-miR-4635
- hsa-miR-4663
- hsa-miR-4664-5p
- hsa-miR-4668-5p
- hsa-miR-4686
- hsa-miR-4701-5p
- hsa-miR-4716-3p
- hsa-miR-4725-3p
- hsa-miR-4728-5p
- hsa-miR-4743-5p
- hsa-miR-4755-3p
- hsa-miR-4796-3p
- hsa-miR-483-3p
- hsa-miR-483-5p
- hsa-miR-484
- hsa-miR-495-3p
- hsa-miR-520d-5p
- hsa-miR-520g-3p
- hsa-miR-520h
- hsa-miR-524-5p
- hsa-miR-532-3p
- hsa-miR-548s
- hsa-miR-5688
- hsa-miR-583
- hsa-miR-588
- hsa-miR-605-3p
- hsa-miR-6069
- hsa-miR-6072
- hsa-miR-6126
- hsa-miR-6134
- hsa-miR-615-3p
- hsa-miR-663b
- hsa-miR-671-5p
- hsa-miR-6749-3p
- hsa-miR-6780b-5p
- hsa-miR-6782-5p
- hsa-miR-6783-5p
- hsa-miR-6785-5p
- hsa-miR-6794-5p
- hsa-miR-6836-3p
- hsa-miR-6864-5p
- hsa-miR-6883-5p
- hsa-miR-6891-3p
- hsa-miR-7-1-3p
- hsa-miR-7-2-3p
- hsa-miR-7108-5p
- hsa-miR-7160-5p
- hsa-miR-744-5p
- hsa-miR-8077
- hsa-miR-8083
- hsa-miR-8485
- hsa-miR-93-3p
- hsa-miR-95-5p
